Transcription factor: HOXA6 (homeobox A6)
Species: Homo sapiens
Database: ChEA3 tissue library, retina
Content: genes co-expressed with the factor in samples of this tissue

Co-expressed genes (300):
HOXB6, PITX1, HOXC10, OSBPL5, HOXC13, LY6K, ANXA2R, RP11-470B22.1, H2AC19, RP11-354B3.1, CPS1, HOXA10, HOXA11, PAGE1, MAGEB2, HOXC11, C11orf86, DUSP9, HOXA13, MAGEA3, RPS24P17, MISP, RAP2CP1, ALPI, CT83,
RP11-736N17.9, ALPP, S100P, PSCA, AKAP8P1, ALPG, ART1, TLX3, CTC-295J13.3, MRPS35P3, PRSS21, RP11-810P12.1, RP3-406C18.1, PCSK9, HOXA10-HOXA9, RP11-748H22.1, TNFSF9, TPT1P12, RP11-599B13.9, PKP3, CD70, FOXN1, SLC12A3, SPINK6, BST2,
ZFHX3, AC087762.1, MAGEB6, RRM1, POU2AF2, STUM, MAGEA6, RP11-471M2.4, PNKDP1, TEKTIP1, HOXC5, SLC7A5P2, HOXC6, GDA, EIF1P4, C19orf33, MFSD12, MAGEA9, AC092570.1, CCN5, RPL18P13, RP11-144G6.13, RP11-762N20.1, H3C15, H3C14,
SVEP1, NPY4R2, H4C9, PRR23A, RP1-85D24.1, IGHV1OR15-4, RP11-361C13.1, MCRIP2P1, PTGES, PDCD6, AC006130.4, MYPN, RP11-313M3.1, SLC25A24P1, CTD-2139B15.1, IGFL1P1, H3C13, KCNK15, TFRC, ABCC2, SAPCD2P3, PRAC2, PTMAP4, CAPG, EPGN,
ENPP7, DNMT3L, MTND3P1, PZP, RHOG, HOXA7, HOXB7, H2AC12, NXPE2, SSU72P6, BRIX1, RP1-169K13.3, CH17-38B12.4, FGL1, AC016577.1, HOXA5, MSLNL, EPPK1, SNX18P2, RP11-775A1.2, CD24P2, H3P26, ASS1P1, CTB-159G17.4, EVPLL,
H3C4, IMPA2, RP11-666O2.4, PRTN3, RNY4P13, H3C10, SAMD9, RP1-142F18.2, AL022578.1, SSU72L4, HTATIP2, MSLN, GLP2R, LGALS9B, ECEL1P3, HHEX, H2BC12, OXCT1, SLC43A3, GJB3, CFD, LENG9, H1-1, S100A4, MAGEB17,
H4C11, ZBTB45P2, TMEM238, CITED4, ATP5MC1P6, RP11-460N20.3, CLDN7, CTD-2116N17.1, BARHL1, SSTR1, AGFG2, H2BC7, NPY4R, RP11-145E5.5, CTC-479C5.11, H4C14, ANXA8, LRFN4, EN2, MRM3, ECEL1P1, RNF182, TESC, ALPK2, RP1-4G17.5,
CARD10, PDE1A, NKX2-3, HMGN1P16, PRDM15, HNRNPA1P33, RP11-589M2.1, HMG20B, MRPL36, RHOV, MCM2, GPATCH4, PASD1, CYB5B, SNRPCP5, RP13-766D20.1, FZD10, CH507-9B2.2, AC009133.22, CDYL2, H3C9P, H2BC15, H2AJ, OR51R1P, HPDL,
RP11-712L6.8, KAZALD1, MYC, PRPS2, AVPI1, CTD-3222D19.2, DNPH1, RPS2P25, GCHFR, EBP, MYZAP, DNAJC21, CHAF1A, TSR1, MID1IP1, RASL11A, NKX2-8, CTD-2165H16.3, PRR25, AL022344.2, RNF223, ZNF622, H3C8, H2BC17, PPAN,
RP11-448K10.1, FOXL2, OTULINL, P2RX5, COL4A6, CIMAP1B, VTI1BP4, HMX3, RP11-864G5.8, SLX1A, CTD-2138O14.1, SACK1A, SPINK13, CAVIN3, ABCC4, H2BC9, ORC1, GAL, HOXB2, COL7A1, RP1-27C22.1, NUP98, CTC-429P9.4, PIM3, MAGEA12,
HOXC9, TCFL5, ASB9, COLGALT1, OAS1, TRAF2, THOC3, EIF2S3, CBY3, CALHM3, ACP4, CTD-2522E6.4, AC002366.3, HOXA3, ARRDC2, GATA2, GKN2, CDA, RP11-573D15.1, LY6E, MRPS34, PDF, SEC14L4, ZG16B, CTD-2036J7.1,
GEMIN4, RP11-447H19.4, FEN1, RP11-155N3.4, MCAT, ZNF831, NSUN2, MTG2, HRCT1, H2AC13, CTD-2228K2.1, DDIT4, HMGN1P2, JUP, GOLPH3, H2AC7, SOX17, NNMT, RP13-672B3.5, YAP1, HAUS7, SERPINB5, CEP72, RP11-350O14.18, SLC35G6
